Proximal fifth finger symphalangism
Homo sapiens, Human Phenotype Ontology gene annotations

Fusion of the proximal and middle phalanges of the 5th finger.

Identifier: HP:0009177
Synonyms: Fused innermost and middle bones of little finger; Fused innermost and middle bones of pinkie finger; Fused innermost and middle bones of pinky finger; Proximal 5th finger symphalangism; Symphalangism of the proximal and middle phalanges of the 5th finger
Parent terms: is a Fifth finger symphalangism; is a Proximal finger symphalangism

Genes with this phenotype in their diseases (4):
- ROR2 (ROR family WNT receptor 2): autosomal recessive Robinow syndrome (OMIM:268310, 2/2)
- NOG (noggin): multiple synostoses syndrome 1 (OMIM:186500, 2/5); Stapes Ankylosis with Broad Thumbs and Toes (OMIM:184460)
- BHLHA9 (basic helix-loop-helix family member a9): mesoaxial synostotic syndactyly with phalangeal reduction (OMIM:609432)
- GDF5 (growth differentiation factor 5): symphalangism, proximal, 1B (OMIM:615298)
